Organism: Homo sapiens
Source: ChEA3 tissue library, prostate
Content: genes co-expressed with the factor in samples of this tissue

Co-expressed genes (300):
DHX40, ZBTB6, ZNF92, CCT2, FBXO45, ZBTB14, TRUB1, ARPP19, POT1, TWF1, COPS2, BBS10, MTFR1, DARS2, EPRS1, NUDT21, RPAP3, HSDL1, ZW10, NETO2, CNOT7, CCNT1, VBP1, DHX9, XRCC6,
CEP20, CAPRIN1, NOL11, ATF1, KARS1, PSMC2, ACTL6A, SMG8, PET117, SET, ABCB7, HBS1L, DCLRE1A, GPAM, TRMT1L, PPIA, DCAF12, PRPSAP2, FIGNL1, EXOC5, CAAP1, PPP6C, CCT8, GLE1, NUP133,
NSL1, BBS7, CCT6A, UHMK1, KDM1B, NLN, MRPS35, RMI1, STRAP, RPL6, ZBTB33, UBR7, COPS3, DNAJA2, VPS35, GFM2, PSME3, PPAT, GDI2, XRCC5, MTPN, PRELID3B, RPA1, POLR3B, GHITM,
PMPCB, CAND1, GTF2A1, HSDL2, NUP88, ELP3, GPN3, CACYBP, CPSF3, TRMT10C, TIMELESS, IARS2, THAP10, ADNP2, SEPHS1, BCCIP, HNRNPK, FBXO28, MRPS22, AAGAB, ATP5F1B, ILF2, ZNF420, NARS1, MIS12,
MRPL39, C1QBP, ZFP91, EID1, TAF5, TSFM, HSF2, CDC123, TMEM106C, C5orf22, KANSL2, TNPO3, DLD, ATP5MF-PTCD1, XPO7, POLE3, KBTBD7, TOMM22, DLAT, PTER, AIFM1, HDAC2, MASTL, MMUT, TRIAP1,
FASTKD5, ZNF730, SLBP, PSMG1, MIER3, NUP205, CCDC47, HMGN1, CENPQ, ZNF287, CYP51A1, SENP1, CBFB, COX10, ASF1A, PEX12, CPSF2, UTP18, STK26, MINPP1, AGPAT5, ZNF770, ARHGAP19, INTS14, CBX3,
RAD17, ZNF138, PSMA4, RP11-111K18.1, GET1, JPT1, RANBP6, KBTBD3, PPA1, IPO7, CDC23, EIF4A1, SLF1, CAT, TMEM183A, ASB7, TFB2M, JADE3, GTF2H3, ZNF143, HSPA14, MAK16, IPO8, SRP54, MFAP1,
ZNF146, UBQLN1, CDCA2, MTCH2, ZNF607, SLC25A3, TIPIN, MCMBP, TFRC, B3GLCT, DDX50, PRDX3, INTS7, CCDC117, GCH1, RBBP9, RACGAP1, BTBD1, RIOK2, PPP1CC, ABRAXAS2, SLAIN1, PPIL1, SMIM13, YWHAE,
API5, PBK, SLC27A2, FRG1JP, NDUFAB1, CBX1, ABCF2, NUFIP1, PIGW, RAN, FAF2, TCP1, MRPL51, ENOPH1, MRPL19, THNSL1, NAP1L1, CSNK1G3, AIMP2, CCDC126, PHTF2, SUCLA2, PAIP1, CYCS, HNRNPF,
SPA17, CLNS1A, CS, UBE3C, YWHAG, WDHD1, UBE2V2, POGLUT2, FH, RARS1, UBE2G1, KLHL11, GRSF1, SPRTN, GTF2E1, SUPT16H, TIPRL, OIP5, SMIM30, PEX19, DCPH1, UBE2K, CENPH, MMGT1, HAUS6,
SRP9, TSLIG3B, CCNG1, ME1, DCUN1D5, NKRF, RP5-1028K7.3, SGPP1, RAB10, MTNAP1, ZNF569, PSMD10, PTGES3, CSTF3, RRN3, RHNO1, AFG2B, DDX28, CSTF2, YEATS4, PGM2, SLC9A6, TRIM37, TUBB, UQCRC2,
PMS2, NIP7, RB1, CCT5, SKAP2, GTF2E2, SNW1, NDC1, LIN9, UBE4A, ARL6IP1, KPNA2, NIPA2, PEX3, TMX2, ODAD4, ISOC1, PRIM1, BAG5, NECAP1, KIFBP, ELL3, SPIN2B, GCHFR, C4orf46

Transcription factor: ZFP1 (ZFP1 zinc finger protein)
